intracellular protein transmembrane import
Homo sapiens, Harmonizome dataset GO Biological Process Annotations 2015

The directed movement of proteins into an intracellular organelle, across a membrane. (Gene Ontology, GO_0044743)

Link: http://amigo.geneontology.org/amigo/term/GO:0044743
Set type: biological process

Genes (28):
CHCHD4, DNLZ, HSP90AA1, HSPA4, LONP2, NDUFA13, PAM16, PEX1, PEX10, PEX12, PEX14, PEX16, PEX19, PEX2, PEX26, PEX3, PEX5, PEX5L, PEX7, RAB8B, SAMM50, TIMM10, TIMM21, TIMM22, TIMM44,
TIMM9, TOMM22, TOMM7
